microRNA set: L-alpha-amino acid transmembrane transport
Species: Homo sapiens
Database: miEAA, miRPathDB GO Biological process mature

microRNAs (1):
hsa-miR-22-3p
